# calcium ion binding involved in regulation of postsynaptic cytosolic calcium ion concentration

Organism: Canis lupus familiaris
Source: Gene Ontology annotations
Aspect: molecular function
Evidence codes: IEA electronic annotation

The directed change of free calcium ion concentration in the postsynaptic cytosol via the reversible binding of calcium ions to calcium-binding proteins in the cytosol thereby modulating the spatial and temporal dynamics of changes in postsynaptic cytosolic calcium concentrations.

Genes annotated directly (1):
- CALB1 (calbindin 1): enables, IEA

Identifier: GO:0099567
Synonyms: calcium ion binding involved in regulation of postsynaptic cytosolic calcium levels; postsynaptic calcium ion buffering
Parent terms: is a calcium ion binding
